# PMC4009948 F1

Organism: Homo sapiens
Source: Enrichr library PFOCR Pathways 2023
Set type: genes read from a pathway figure of a published paper
Resource: https://pfocr.wikipathways.org/

Genes (9):
EEF2 EEF2K EGR1 EIF4E ELK1 FSHB LHB MTOR SRF

Study: PMC4009948
